DMRTB1 (DMRT like family B with proline rich C-terminal 1)
Homo sapiens, ChEA3 tissue library, lymphatic

Content: genes co-expressed with the factor in samples of this tissue

Co-expressed genes (300):
RANP7, OR4B2P, GAPDHP56, LINC02914, RP11-286H14.2, KRT8P24, TXNDC8, TRIM64EP, RRM2P2, VENTXP2, SIGLECL1, TTC39CP1, RP3-492P14.2, AC097711.1, RP3-461F17.2, RP11-336N8.4, CAV3, RP11-268I9.4, CTD-2134P3.2, RP11-1H8.6, FAM166AP4, CTB-1I21.2, AC092664.1, OR7E18P, RP3-363L9.1,
OR2AG2, RP11-295P22.3, NANOGP7, RP11-382A18.3, PPIAP27, RP11-757O6.7, GHSR, COX7A2P2, PRR30, MYO18B, POM121L10P, ALDOC, PNKDP1, NAMPTP2, SNRPEP10, RP11-345E19.2, RP11-167N4.5, RP11-638L3.2, HMGN2P16, RP11-175I17.6, TOX4P1, GU182353.1, IQCF4P, RP11-621H8.1, CIAO2AP1,
KCNK13, KIF18BP1, RP11-815I22.1, OR4K15, RP11-466G12.3, JAKMIP1, ANP32D, KIF5A, RAP1BP2, OSTF1P1, MAP1LC3BP1, ALDOAP1, RP4-736I12.1, RP11-19P22.7, DNM1P49, OR5BT1P, RPL21P133, RP11-136I13.1, OR1E3, DEFB112, B4GALNT1, TUBB4BP3, FAUP2, AC109638.1, SLC16A1P1,
MED15P8, HMSD, XXBAC-B33L19.10, S100A5, KRT18P44, GDE1, HMGB1P48, SOX5P1, RGS6, TEKTL1, PSAT1P1, RP11-298A10.2, GM2AP1, RP11-3M1.3, GRXCR2, RP11-565H13.3, AC152010.1, POLR1E, RP11-325E14.2, CDC27P1, RPS20P20, RP11-63K6.4, HNRNPA1P14, PIK3R6, RP11-546B8.6,
ASNSP1, TP53TG3GP, AC012075.1, PUDPP1, ARAFP2, RP11-719N22.1, ENO1P1, RP6-29D12.2, COX6B1P2, RP11-576N17.4, TUBB8P5, RP11-692E14.1, RP11-429O2.1, KRT127P, NPBWR1, RP11-960H2.1, CEND1P1, MTATP6P18, DRC7, CTD-2552B11.3, RP11-841C19.1, RP11-196D18.2, ABHD17AP9, RP11-300I6.5, RP11-212J19.1,
PPP6R2P1, OR7E25P, PGK1, SPATA31E2P, TUBA4A, NEU2, TRIM51JP, CKBP1, DRAXINP1, RP11-1099M24.8, OR6D1P, ABC9-43961700F1.1, UBTFL3, SMCO4, ENO1, CISD1P1, PVALEF, RP11-80F22.8, NEK2P4, USP30, RP11-493E3.2, FAM47DP, NPAP1P7, CHMP6, CSF2RB,
NOC2LP1, RP11-359P18.8, RP11-143E21.1, LACC1, AC124944.4, RP11-368P15.2, RP13-34L8.8, PPP1R26P2, RP5-1128N12.2, OR10P1, PFN1P12, FEZF1, CABYRP1, MCRIP2P2, RP11-98P2.1, RP11-344G13.2, MTND4P1, OR8B10P, AC171558.3, RP5-965K10.3, WBP1LP6, TMEM95, RP11-46D6.4, RP11-313I2.13, RCC2P3,
E2F6P1, PLIN2, IGSF22, AC000077.2, RP11-109E12.4, RP11-1378G18.1, GOLGA7B, GPR139, RP11-393N21.1, ALDOA, POM121L13P, VN1R31P, RGS9, PTP4A1P2, UBE2V1P10, OR51N1P, ARID3B, GTF2F2P1, RP11-345P4.11, RPL9P15, KIR3DL3, VN1R66P, RP11-715F10.6, CBY2, TPI1,
SPATA31D2P, RP11-216M21.8, RP11-449J3.3, SPANXA1, SPANXA2, NDUFS5P2, OR4A6P, OR52H1, PKMP5, CH507-145C22.2, RP11-183E9.2, RP11-667M19.4, OR4K8P, RP11-515C16.7, OR11H5P, HPRT1P3, RP11-1003J3.1, OR9K2, RRM2P4, RP11-318I4.2, RP11-702C7.2, RP11-375N9.2, AC079112.1, GCSHP2, RP11-448N11.2,
RP11-344L13.1, ASB12, RP11-438O11.1, SRPK2P1, DUX4L26, AF003529.2, RPS26P3, B3GAT3P1, RP11-216M21.4, GAPDHP41, RP11-361F15.5, RP4-809F4.1, STARD6, AP000647.3, MTND5P4, GAPDHP15, MRPS6, AC009477.7, SNRPCP1, OR7E16P, RP5-901A4.4, GPI, RP11-203L2.3, ACTRT1, RP11-696N14.3,
KRTAP10-3, CFAP20, RHBDF1P1, USP17L9P, GNG2, MTND1P28, CYP2A7P1, BCAP31P2, SPAG5, RP11-408E5.6, SPANXN1, OR10S1, RP11-118H4.3, CENPCP1, LZTS1, IRF5, KRASP1, ST13P2, TGM5, RPL17P2, SMC4P1, RPS26P43, CTD-2228K2.1, EVX1, RP11-24M17.5,
RRM2, RP11-111A24.2, AC005034.2, TRIM64DP, OTOP2, SMPD4, IL26, MTCYBP27, RHEBL1, RP11-775B15.3, CTC-326K19.6, RPS26P34, RAD23BP3, RBM22P13, RP11-1149M3.2, RP3-354J5.3, RP11-710E1.1, UBE2DNL, RP4-641G12.4, RP11-158C21.2, SMIM9, SIX6, GPR32, SUCLA2P1, RP11-380I10.3
